Phenotype: increased cellular pigment accumulation during cellular response to cadmium ion
Species: Schizosaccharomyces pombe
Database: PomBase single-locus phenotype annotations
Description: A cellular process phenotype observed in the vegetative growth phase of the life cycle in which the occurrence of cellular pigment accumulation is increased during a cellular response to cadmium ion.
Identifier: FYPO:0002723
Synonyms: abnormal cellular pigment accumulation during cellular response to cadmium ion; increased cellular pigment accumulation during cellular response to cadmium; increased cellular pigment accumulation during cellular response to cadmium ion during vegetative growth
Parent terms: is a increased cellular pigment accumulation

Genes whose perturbation gives this phenotype (14):
- ptc4 (mitochondrial serine/threonine protein phosphatase PP2C catalytic subunit Ptc4): ptc4delta (deletion, cell growth assay) PMID:18684775
- ppt1 (para-hydroxybenzoate--polyprenyltransferase Ppt1): ppt1delta (deletion, cell growth assay) PMID:18684775
- pho8 (alkaline phosphatase): pho8delta (deletion, cell growth assay) PMID:18684775
- coq3 (hexaprenyldihydroxybenzoate methyltransferase Coq3): coq3delta (deletion, cell growth assay) PMID:18684775
- ymc1 (transporter Ymc1): ymc1delta (deletion, cell growth assay) PMID:18684775
- hem25 (glycine transporter Hem25): hem25delta (deletion, cell growth assay) PMID:18684775
- vps66 (acyltransferase): vps66delta (deletion, cell growth assay) PMID:18684775
- coq7 (ubiquinone biosynthesis protein Coq7): coq7delta (deletion, cell growth assay) PMID:18684775
- leu5 (coenzyme A transporter): leu5delta (deletion, cell growth assay) PMID:18684775
- hmt2 (sulfide-quinone oxidoreductase): hmt2delta (deletion, cell growth assay) PMID:18684775
- tom70 (TOM complex subunit Tom70): tom70delta (deletion, cell growth assay) PMID:18684775
- coq4 (ubiquinone biosynthesis protein Coq4): coq4delta (deletion, cell growth assay) PMID:18684775
- coq5 (C-methytransferase): coq5delta (deletion, cell growth assay) PMID:18684775
- cys11 (cysteine synthase): cys11delta (deletion, cell growth assay) PMID:18684775
